Organism: Xenopus tropicalis
Source: Gene Ontology annotations
Aspect: biological process
Evidence codes: IMP mutant phenotype

Genes annotated directly (1):
- sox17b (SRY (sex determining region Y)-box 17 beta, gene 1): acts upstream of or within negative effect, IMP PMID:32894225; IMP (has input lhx5) PMID:32894225 | acts upstream of or within positive effect, IMP PMID:32894225

Further genes annotated to more specific terms (1):
polr2a

GO term: mRNA transcription
The cellular synthesis of messenger RNA (mRNA) from a DNA template.
Identifier: GO:0009299
Synonyms: cellular mRNA transcription
Parent terms: is a DNA-templated transcription; is a mRNA metabolic process
Child terms with annotated genes: mRNA transcription by RNA polymerase II (1)
